Tyrphostin B48
Homo sapiens, DSigDB

Evidence: ChEMBL activity

Targets (14):
- MPHOSPH8 (M-phase phosphoprotein 8): Potency 10621.3 nM; Potency 12589.3 nM
- MAPT (microtubule associated protein tau): Potency 12589.3 nM
- KDM4E (lysine demethylase 4E): Potency 10000.0 nM; Potency 15848.9 nM
- EHMT2 (euchromatic histone lysine methyltransferase 2): Potency 6309.6 nM; Potency 7079.5 nM
- ALOX15 (arachidonate 15-lipoxygenase): Potency 3162.3 nM
- PKM (pyruvate kinase M1/2): Potency 25118.9 nM
- CYP3A4 (cytochrome P450 family 3 subfamily A member 4): AC50 15848.9 nM; Potency 15848.9 nM
- GMNN (geminin DNA replication inhibitor): Potency 12589.3 nM
- CBX1 (chromobox 1): Potency 12589.3 nM
- SMN1; SMN2: Potency 22387.2 nM
- CYP1A2 (cytochrome P450 family 1 subfamily A member 2): AC50 501.19 nM
- HIF1A (hypoxia inducible factor 1 subunit alpha): Potency 10000.0 nM
- BAZ2B (bromodomain adjacent to zinc finger domain 2B): Potency 12589.3 nM
- FEN1 (flap structure-specific endonuclease 1): Potency 18887.6 nM
